GO term: positive regulation of gene expression via chromosomal CpG island demethylation
Species: Rattus norvegicus
Database: Gene Ontology annotations
Description: An epigenetic gene regulation mechanism that positively regulates gene expression by demethylation of cytosine residues in chromosomal CpG islands. CpG islands are genomic regions that contain a high frequency of the CG dinucleotide and are often associated with the transcription start site of genes.
Identifier: GO:0044029
Synonyms: DNA hypomethylation of CpG island; hypomethylation of CpG island; positive regulation of gene expression via chromosomal CpG dinucleotide demethylation
Parent terms: is a transcription initiation-coupled chromatin remodeling
Aspect: biological process
Evidence codes: ISO sequence orthology; ISS sequence or structural similarity

Genes annotated directly (6):
- Apex1 (apurinic/apyrimidinic endodeoxyribonuclease 1): involved in, ISS; ISO
- Apobec1 (apolipoprotein B mRNA editing enzyme catalytic subunit 1): involved in, ISS; ISO
- Tet1 (tet methylcytosine dioxygenase 1): acts upstream of or within, ISO | involved in, ISO
- Tet2 (tet methylcytosine dioxygenase 2): acts upstream of or within, ISO | involved in, ISO
- Tet3 (tet methylcytosine dioxygenase 3): acts upstream of or within, ISO
- Zmpste24 (zinc metallopeptidase STE24): acts upstream of or within, ISO

Genes annotated directly: involved in, ISO (4):
Ogg1 Aicda Apobec2 Egr1
